GO0004181 metallocarboxypeptidase activity
Homo sapiens, miEAA, miRWalk GO mature

microRNAs (18):
hsa-miR-98-5p, hsa-miR-186-5p, hsa-miR-19b-3p, hsa-miR-124-3p, hsa-miR-26b-5p, hsa-miR-32-5p, hsa-miR-196a-5p, hsa-miR-122-5p, hsa-miR-1909-5p, hsa-miR-375-3p, hsa-miR-335-5p, hsa-miR-320a-3p, hsa-miR-148b-3p, hsa-miR-423-3p, hsa-miR-142-3p, hsa-miR-10a-5p, hsa-miR-155-5p, hsa-miR-17-5p
